Organism: Homo sapiens
Source: Enrichr library Elsevier Pathway Collection
Set type: genes taking part in a curated pathway
Resource: http://www.transgene.ru/disease-pathways/

Genes (39):
PLCG1, PREX2, STAT1, BRAF, TLN1, PTK2, JAK1, MAPK3, BCL2L1, NRAS, RASGRP1, BCL2L11, MITF, ITPR1, PTEN, CASP9, KIT, MAP2K2, BAX, STAT3, MDM2, MYC, MAP2K1, JAK2, RPS6KA1,
APAF1, BIRC7, KITLG, MCL1, PDPK1, PXN, VCL, MAPK1, BCL2, TP53, AKT1, RAF1, BAD, CDKN2A

Set: Apoptosis Block in Melanoma Cell
